dystrophies primarily involving the retinal pigment epithelium
Mus musculus, Alliance of Genome Resources disease annotations

Identifier: DOID:14252
Parent terms: is a fundus dystrophy
Child terms with annotated genes: patterned macular dystrophy (4)
Evidence codes: IEA electronic annotation

Associated genes (1):
- Cryba1 (crystallin, beta A1): implicated via orthology, IEA based on Cryba1 (Rno)

Further genes annotated to more specific terms (4):
- Prph2 (peripherin 2)
- Mapkapk3 (mitogen-activated protein kinase-activated protein kinase 3)
- Htra1 (HtrA serine peptidase 1)
- Ctnna1 (catenin alpha 1)
